Organism: Homo sapiens
Source: MSigDB 2026.2.Hs, Human Phenotype Ontology

Members (8):
BRAF, GPC3, KRAS, MAP2K1, MAP2K2, PRR12, RERE, TBX1

Gene list: HP_ANTERIOR_CREASES_OF_EARLOBE
Anterior creases of earlobe. Sharply demarcated, typically linear and approximately horizontal, indentations in the outer surface of the ear lobe. [PMID:19152421]
Exact source: HP:0009908
